Organism: Schizosaccharomyces pombe
Source: PomBase single-locus phenotype annotations

Genes whose perturbation gives this phenotype (4):
- ago1 (argonaute): ago1delta (deletion, Chromatin immunoprecipitation experiment) PMID:12193640
- dcr1 (dicer): dcr1delta (deletion, Chromatin immunoprecipitation experiment) PMID:12193640
- lid2 (Lid2 complex histone demethylase subunit Lid2): lid2-H542A (amino_acid_mutation, Not assayed or wild type, cell growth assay) PMID:18957202
- rdp1 (RNA-directed RNA polymerase (RDRC) Rdp1): rdp1delta (deletion, Chromatin immunoprecipitation experiment) PMID:12193640

Phenotype: increased histone H3-K4 methylation at centromere during vegetative growth
A cellular process phenotype observed in the vegetative growth phase of the life cycle in which the methylation of lysine at position 4 of histone H3 in centromeric regions occurs to a greater extent than normal.
Identifier: FYPO:0007337
Synonyms: increased centromeric histone H3-K4 methylation during vegetative growth; increased histone H3 K4 methylation at centromere; increased histone H3-K4 methylation at centromeric region; increased histone H3K4 methylation at centromere; increased histone H3K4me at centromere; increased histone lysine H3 K4 methylation at centromere
Parent terms: is a increased histone methylation during vegetative growth; is a abnormal histone H3-K4 methylation during vegetative growth; is a abnormal histone methylation at centromere during vegetative growth
Child terms with annotated genes: increased histone H3-K4 trimethylation at centromere during vegetative growth (1)
